# PMC6168630 F1

Organism: Homo sapiens
Source: Enrichr library PFOCR Pathways 2023
Set type: genes read from a pathway figure of a published paper
Resource: https://pfocr.wikipathways.org/

Genes (9):
- AICDA (activation induced cytidine deaminase)
- BCR (BCR activator of RhoGEF and GTPase)
- BLNK (B cell linker)
- FOXO1 (forkhead box O1)
- LAT (linker for activation of T cells)
- PTEN (phosphatase and tensin homolog)
- RAG2 (recombination activating 2)
- UNG (uracil DNA glycosylase)
- ZAP70 (zeta chain of T cell receptor associated protein kinase 70)

Study: PMC6168630
